Set: OCIAML5
Species: Homo sapiens
Database: Harmonizome dataset CCLE Cell Line Gene CNV Profiles
Description: Human acute myeloid leukemia cell line; established from the peripheral blood of a 77-year-old man with acute myeloid leukemia. (BRENDA Tissue and Enzyme Source Ontology, BTO_0004621)
Set type: cell line
Association: gene-cell line associations by copy number variation of gene across cell lines
Measurement: copy number variation by microarray

High copy number (63):
- NPRL3 (NPR3 like, GATOR1 complex subunit)
- WASF2 (WASP family member 2)
- LINC01002 (long independently transcribed non-coding RNA 1002)
- DDX11L2 (DEAD/H-box helicase 11 like 2 (pseudogene))
- WASH2P (WASP family homolog 2, pseudogene)
- IMMT (inner membrane mitochondrial protein)
- RRN3P1 (RRN3 pseudogene 1)
- LILRA3 (leukocyte immunoglobulin like receptor A3)
- AGAP3 (ArfGAP with GTPase domain, ankyrin repeat and PH domain 3)
- NEFH (neurofilament heavy chain)
- TMEM236 (transmembrane protein 236)
- RPL23AP7 (ribosomal protein L23a pseudogene 7)
- GOLGA8A (golgin A8 family member A)
- OR2T2 (olfactory receptor family 2 subfamily T member 2)
- CACNA1B (calcium voltage-gated channel subunit alpha1 B)
- DEFA3 (defensin alpha 3)
- FZR1 (fizzy and cell division cycle 20 related 1)
- DOHH (deoxyhypusine hydroxylase)
- TBXA2R (thromboxane A2 receptor)
- CACTIN-AS1 (CACTIN antisense RNA 1)
- GIPC3 (GIPC PDZ domain containing family member 3)
- CACTIN (cactin, spliceosome C complex subunit)
- HMG20B (high mobility group 20B)
- TEKTIP1 (tektin bundle interacting protein 1)
- MFSD12 (major facilitator superfamily domain containing 12)
- PIP5K1C (phosphatidylinositol-4-phosphate 5-kinase type 1 gamma)
- TJP3 (tight junction protein 3)
- SHLD2 (shieldin complex subunit 2)
- SMIM24 (small integral membrane protein 24)
- ZFR2 (zinc finger RNA binding protein 2)
- MRPL54 (mitochondrial ribosomal protein L54)
- RAX2 (retina and anterior neural fold homeobox 2)
- MATK (megakaryocyte-associated tyrosine kinase)
- APBA3 (amyloid beta precursor protein binding family A member 3)
- SP140L (SP140 like nuclear body protein)
- GNA15 (G protein subunit alpha 15)
- S1PR4 (sphingosine-1-phosphate receptor 4)
- GNA11 (G protein subunit alpha 11)
- TLE6 (TLE family member 6, subcortical maternal complex member)
- MIR637 (microRNA 637)
- DAPK3 (death associated protein kinase 3)
- SNORD37 (small nucleolar RNA, C/D box 37)
- EEF2 (eukaryotic translation elongation factor 2)
- TLE5 (TLE family member 5, transcriptional modulator)
- TLE2 (TLE family member 2, transcriptional corepressor)
- SGTA (small glutamine rich tetratricopeptide repeat co-chaperone alpha)
- ZNF556 (zinc finger protein 556)
- ZNF554 (zinc finger protein 554)
- THOP1 (thimet oligopeptidase 1)
- ZNF555 (zinc finger protein 555)
- SLC39A3 (solute carrier family 39 member 3)
- DIRAS1 (DIRAS family GTPase 1)
- ZNF77 (zinc finger protein 77)
- ZNF57 (zinc finger protein 57)
- NMRK2 (nicotinamide riboside kinase 2)
- ATCAY (ATCAY kinesin light chain interacting caytaxin)
- DEFT1P (defensin theta 1, pseudogene)
- DEFT1P2 (defensin theta 1, pseudogene 2)
- TINCR (TINCR ubiquitin domain containing)
- NCLN (nicalin)
- MIR1233-1 (microRNA 1233-1)
- MIR1233-2 (microRNA 1233-2)
- SAFB2 (scaffold attachment factor B2)

Low copy number (16):
- PRMT7 (protein arginine methyltransferase 7)
- FBXO36 (F-box protein 36)
- LY75 (lymphocyte antigen 75)
- LY75-CD302 (LY75-CD302 readthrough)
- LGR4 (leucine rich repeat containing G protein-coupled receptor 4)
- ETV6 (ETS variant transcription factor 6)
- MIR4774 (microRNA 4774)
- BCOR (BCL6 corepressor)
- DPY19L2P2 (DPY19L2 pseudogene 2)
- SHROOM4 (shroom family member 4)
- ACOXL (acyl-CoA oxidase like)
- EIF2AK2 (eukaryotic translation initiation factor 2 alpha kinase 2)
- MGAM (maltase-glucoamylase)
- CIMIP6 (ciliary microtubule inner protein 6)
- REEP1 (receptor accessory protein 1)
- LRRCC1 (leucine rich repeat and coiled-coil centrosomal protein 1)
